Organism: Caenorhabditis elegans
Source: WormEnrichr library Phenotype GeneRIF Predicted zscore
Set type: genes predicted for the term from their co-expression with genes already linked to it

Genes (200):
abts-3, acy-1, acy-2, aex-3, apt-9, arcp-1, arrd-17, arrd-6, avr-14, bug-1, C26D10.6, C29H12.6, C34B4.3, cab-1, cah-2, cah-6, cal-4, ccb-1, cdka-1, cest-19, cfi-1, cha-1, che-12, che-7, cka-2,
ckr-2, clh-2, clip-1, cmk-1, cpna-5, dgk-1, dgk-5, DH11.5, dop-2, dop-5, dyc-1, egl-2, exp-2, F10E7.9, F20D6.8, F28E10.1, F32B5.7, F54E4.3, F54G2.1, F57C7.4, flp-27, flp-9, fmil-1, frm-3, frm-8,
gar-2, gbb-1, gbb-2, glc-3, glr-5, gpa-7, gpr-158, H01G02.3, H10E21.5, H11E01.3, hlh-30, ida-1, ilcr-1, inx-1, irk-1, jip-1, jnk-1, K02F2.5, K05F1.6, K09F5.6, kcnl-1, kin-1, kin-29, kvs-2, lad-2,
lgc-38, lgc-39, lgc-57, lgc-58, lge-1, lim-9, lron-14, lron-5, madd-4, mapk-15, marc-5, mec-1, mec-18, mec-2, mec-9, mfsd-6, mpz-1, ncx-4, nep-11, nep-21, nep-26, nhr-1, nlp-8, npr-16, npr-18,
npr-2, npr-29, nrsn-1, nrx-1, nssp-70, pag-3, pde-1, pde-4, pdf-1, pdfr-1, pghm-1, pitp-1, plc-1, pll-1, plx-2, prhg-1, ptl-1, ptp-3, qui-1, R13H7.2, rab-3, rbf-1, rga-6, rgs-3, rgs-6,
rhgf-1, rpy-1, sad-1, sbt-1, scd-2, seb-3, ser-2, shk-1, shl-1, shw-1, sipa-1, slo-1, sng-1, snn-1, snt-1, snt-3, snt-4, sol-1, srsy-2, ssr-2, sto-2, sto-6, sue-1, syd-1, T06F4.1,
T06G6.3, T10G3.8, T12A7.2, T28D6.4, T28D6.5, tag-180, tbc-16, tmc-1, tmem-132, tpa-1, tpan-1, trk-1, twk-17, twk-43, tyra-3, ubc-17, unc-1, unc-10, unc-103, unc-104, unc-14, unc-17, unc-18, unc-2, unc-25,
unc-36, unc-41, unc-43, unc-46, unc-47, unc-58, unc-7, unc-73, unc-77, unc-79, unc-80, unc-9, VM106R.1, W03G11.4, W05H12.1, Y106G6G.2, Y54G2A.26, Y64G10A.7, Y67A10A.7, Y6B3B.7, Y73F8A.5, zag-1, ZC581.9, ZK265.7, ZK287.1

Gene set: nervous system physiology variant
